Disease: Distal monosomy 3p syndrome
Species: Homo sapiens
Database: DisGeNET, all sources
UMLS: C4706503
Class: Disease or Syndrome

Score below 0.1, mostly text-mined (6):
CHL1 ATP2B2 CAV3 OXTR CRBN CNTN4
